Disease: congenital myopathy 4A, autosomal dominant
Species: Homo sapiens
Database: GenCC gene-disease validity submissions
Identifier: MONDO:0800341

Genes (2):
- SELENON (selenoprotein N): strong (autosomal recessive, Labcorp Genetics (formerly Invitae)) PMID:21131290 PMID:21670436
- TPM3 (tropomyosin 3): strong (autosomal dominant, Labcorp Genetics (formerly Invitae)) PMID:18300303 PMID:19953533; definitive (autosomal dominant, G2P) PMID:24692096 PMID:33768912
